GO term: dehydro-L-gulonate decarboxylase activity
Species: Bos taurus
Database: Gene Ontology annotations
Description: Catalysis of the reaction: 3-dehydro-L-gulonate + H+ = L-xylulose + CO2.
Identifier: GO:0047842
Parent terms: is a carboxy-lyase activity
Aspect: molecular function
Evidence codes: IEA electronic annotation

Genes annotated directly (1):
- BKGD (beta-keto-L-gulonate decarboxylase): enables, IEA
